norepinephrine biosynthetic process
Homo sapiens, Harmonizome dataset GO Biological Process Annotations 2023

The chemical reactions and pathways resulting in the formation of norepinephrine, a hormone secreted by the adrenal medulla, and a neurotransmitter in the sympathetic peripheral nervous system and in some tracts in the central nervous system. It is also the demethylated biosynthetic precursor of epinephrine. (Gene Ontology, GO_0042421)

Link: http://amigo.geneontology.org/amigo/term/GO_0042421
Set type: biological process
Association: gene-biological process associations from curated gene annotations
Measurement: association by literature curation

Genes (7):
MOXD2P, GATA3, MOXD1, HAND2, INSM1, DBH, TH
